Organism: Homo sapiens
Source: Rat Genome Database disease ontology annotations
Evidence codes: IAGP association of genotype and phenotype

Genes annotated directly (1):
- ATP1A2 (ATPase Na+/K+ transporting subunit alpha 2): IAGP from ClinVar; IAGP from OMIM; IAGP from ClinVar PMID:11439943; 6 more

Disease: developmental and epileptic encephalopathy 98
A developmental and epileptic encephalopathy characterized by onset of seizures in the first decade associated with variable global developmental delay that has material basis in heterozygous mutation in the ATP1A2 gene on chromosome 1q23.
Identifier: DOID:0070384
Synonyms: DEE98; early infantile epileptic encephalopathy 98
Parent terms: is a autosomal dominant disease; is a developmental and epileptic encephalopathy
